Organism: Schizosaccharomyces pombe
Source: Gene Ontology annotations
Aspect: biological process
Evidence codes: IMP mutant phenotype; NAS non-traceable author statement

Genes annotated directly (5):
- cut7 (kinesin-5 family plus-end directed microtubule motor, bimC subfamily Cut7): involved in, IMP (happens during meiosis I cell cycle phase) PMID:32327557
- klp2 (kinesin-14 family minus-end directed microtubule motor Klp2): involved in, IMP (happens during meiosis I cell cycle phase) PMID:32327557
- pkl1 (kinesin-14 family minus-end directed microtubule motor Pkl1): involved in, IMP (happens during meiosis I cell cycle phase) PMID:32327557
- spo4 (serine/threonine protein kinase (DDK family) Spo4): involved in, NAS PMID:23370392
- spo6 (Spo4-Spo6 kinase complex regulatory subunit Spo6): involved in, NAS PMID:23370392

Complexes and other annotated entities (1):
- spo4-spo6 meiosis-specific protein kinase complex: involved in, NAS PMID:23370392

Further genes annotated to more specific terms (1):
ase1

GO term: meiotic spindle assembly
The aggregation, arrangement and bonding together of a set of components to form the spindle that contributes to the process of meiosis.
Identifier: GO:0090306
Synonyms: spindle assembly involved in meiosis
Parent terms: is a meiotic spindle organization; is a spindle assembly; part of meiotic chromosome segregation
Child terms with annotated genes: meiotic spindle formation (spindle phase two) (2)
